Vascular smooth muscle cell(VSMC), Placenta
Homo sapiens, CellMarker 2.0

Cell Ontology: CL:0000359
Papers: Integrative single-cell and cell-free plasma RNA transcriptomics elucidates placental cellular dynamics. Proceedings of the National Academy of Sciences of the United States of America 2017 (PMID 28830992)
Tissue: Placenta
Condition: normal

Marker genes (2):
- CNN1 (calponin 1): single-cell sequencing (PMID 28830992)
- MYH11 (myosin heavy chain 11): single-cell sequencing (PMID 28830992)
